Regulator: mmu-miR-302c-5p
Species: Mus musculus
Database: RegNetwork

Targets (98):
- Tm9sf3 (transmembrane 9 superfamily member 3)
- Mims1 (mitochondrial inner membrane scaffold 1)
- Mbtd1 (mbt domain containing 1)
- Zfp706 (zinc finger protein 706)
- Mindy3 (MINDY lysine 48 deubiquitinase 3)
- Npnt (nephronectin)
- Zfp729a (zinc finger protein 729a)
- Cnr1 (cannabinoid receptor 1)
- Sharpin (SHANK-associated RH domain interacting protein)
- Gabpa (GA repeat binding protein, alpha)
- Fhip1a (FHF complex subunit HOOK interacting protein 1A)
- Ash1l (ASH1 like histone lysine methyltransferase)
- Iqub (IQ motif and ubiquitin domain containing)
- Kdm7a (lysine (K)-specific demethylase 7A)
- Zfp318 (zinc finger protein 318)
- Pgm1 (phosphoglucomutase 1)
- Fbxo45 (F-box protein 45)
- Fxr1 (FMR1 autosomal homolog 1)
- Hoxa5 (homeobox A5)
- Spast (spastin)
- R3hcc1l (R3H domain and coiled-coil containing 1 like)
- Phf3 (PHD finger protein 3)
- Tlk1 (tousled-like kinase 1)
- Lrrfip1 (leucine rich repeat (in FLII) interacting protein 1)
- Lats2 (large tumor suppressor 2)
- Gpm6b (glycoprotein m6b)
- C80913
- Lclat1 (lysocardiolipin acyltransferase 1)
- Zfp280d (zinc finger protein 280D)
- Fgf10 (fibroblast growth factor 10)
- Cnep1r1 (CTD nuclear envelope phosphatase 1 regulatory subunit 1)
- Bmal1 (basic helix-loop-helix ARNT like 1)
- Phip (pleckstrin homology domain interacting protein)
- Cd2ap (CD2-associated protein)
- Wnt3 (WNT family member 3)
- Ints2 (integrator complex subunit 2)
- Ctnnd2 (catenin delta 2)
- Hnrnpa2b1 (heterogeneous nuclear ribonucleoprotein A2/B1)
- Sipa1l2 (signal-induced proliferation-associated 1 like 2)
- Med13 (mediator complex subunit 13)
- Cpeb2 (cytoplasmic polyadenylation element binding protein 2)
- Smarcad1 (SNF2 related chromatin remodeling ATPase with DExD box 1)
- Khdrbs3 (KH domain containing, RNA binding, signal transduction associated 3)
- Hnrnph1 (heterogeneous nuclear ribonucleoprotein H1)
- Ccz1 (CCZ1 vacuolar protein trafficking and biogenesis associated)
- Slc9a6 (solute carrier family 9 (sodium/hydrogen exchanger), member 6)
- Hnrnpdl (heterogeneous nuclear ribonucleoprotein D-like)
- Nek2 (NIMA (never in mitosis gene a)-related expressed kinase 2)
- Gad1 (glutamate decarboxylase 1)
- Stc1 (stanniocalcin 1)
- Cltc (clathrin heavy chain)
- Fubp1 (far upstream element (FUSE) binding protein 1)
- Cblb (Cbl proto-oncogene b)
- Rybp (RING1 and YY1 binding protein)
- Prkar2b (protein kinase, cAMP dependent regulatory, type II beta)
- Gabrb3 (GABRB3, gamma-aminobutyric acid type A receptor subunit beta 3)
- Khdrbs1 (KH domain containing, RNA binding, signal transduction associated 1)
- Cadm2 (cell adhesion molecule 2)
- 4930544L04Rik (RIKEN cDNA 4930544L04 gene)
- Nfia (nuclear factor I/A)
- Bmp15 (bone morphogenetic protein 15)
- Macf1 (microtubule-actin crosslinking factor 1)
- Tob1 (transducer of ErbB-2.1)
- Klhdc10 (kelch domain containing 10)
- Satb1 (special AT-rich sequence binding protein 1)
- Nup153 (nucleoporin 153)
- Nin (ninein)
- Tmx3 (thioredoxin-related transmembrane protein 3)
- Eif5a2 (eukaryotic translation initiation factor 5A2)
- Ank2 (ankyrin 2, brain)
- Sptbn1 (spectrin beta, non-erythrocytic 1)
- Stam2 (signal transducing adaptor molecule (SH3 domain and ITAM motif) 2)
- Zbtb34 (zinc finger and BTB domain containing 34)
- Fgf20 (fibroblast growth factor 20)
- Zfhx4 (zinc finger homeodomain 4)
- Or1e1 (olfactory receptor family 1 subfamily E member 1)
- Braf (B-Raf proto-oncogene, serine/threonine kinase)
- Acvr1 (activin A receptor, type 1)
- Jmjd1c (jumonji domain containing 1C)
- Snhg11 (small nucleolar RNA host gene 11)
- Atxn7 (ataxin 7)
- Dazap1 (DAZ associated protein 1)
- Runx2 (runt related transcription factor 2)
- Creb1 (cAMP responsive element binding protein 1)
- Cnbp (cellular nucleic acid binding protein)
- Zfp397 (zinc finger protein 397)
- Tsc22d2 (TSC22 domain family, member 2)
- Dnajc22 (DnaJ heat shock protein family (Hsp40) member C22)
- Trps1 (transcriptional repressor GATA binding 1)
- Rap1b (RAS related protein 1b)
- Dnaja3 (DnaJ heat shock protein family (Hsp40) member A3)
- Ubr3 (ubiquitin protein ligase E3 component n-recognin 3)
- Myt1 (myelin transcription factor 1)
- Spcs2 (signal peptidase complex subunit 2 homolog (S. cerevisiae))
- Zeb2 (zinc finger E-box binding homeobox 2)
- Ap1s1 (adaptor protein complex AP-1, sigma 1)
- Pdcd10 (programmed cell death 10)
- Aurka (aurora kinase A)
